Organism: Homo sapiens
Source: CellMarker 2.0
Tissue: Scalp
Condition: normal

Marker genes (5):
- CXCL9 (C-X-C motif chemokine ligand 9): experiment (PMID 34044102)
- IFNG (interferon gamma): experiment (PMID 34044102)
- CXCL10 (C-X-C motif chemokine ligand 10): experiment (PMID 34044102)
- CXCL11 (C-X-C motif chemokine ligand 11): experiment (PMID 34044102)
- IL12B (interleukin 12B): experiment (PMID 34044102)

Cell type: T helper(Th) cell, Scalp
Papers: Scalp and serum profiling of frontal fibrosing alopecia reveals scalp immune and fibrosis dysregulation with no systemic involvement. Journal of the American Academy of Dermatology 2021 (PMID 34044102)
